Transcription factor: Auts2 (autism susceptibility candidate 2)
Species: Mus musculus
Database: TransmiR v3, ChIP-seq

Level 1: binding at a predicted promoter (11):
mmu-mir-1946b, mmu-mir-7081, mmu-mir-5106, mmu-mir-3057, mmu-mir-3086, mmu-mir-8107, mmu-mir-6236, mmu-mir-1934, mmu-mir-688, mmu-mir-101c, mmu-mir-6376

Level 2: binding at a promoter supported by high-throughput data (23):
- mmu-mir-151
- mmu-mir-1839
- mmu-mir-1843b
- mmu-mir-1894
- mmu-mir-3077
- mmu-mir-343
- mmu-mir-350
- mmu-mir-491
- mmu-mir-664
- mmu-mir-678
- mmu-mir-6911
- mmu-mir-693
- mmu-mir-6946
- mmu-mir-6987
- mmu-mir-6990
- mmu-mir-6994
- mmu-mir-7015
- mmu-mir-7030
- mmu-mir-7048
- mmu-mir-7051
- mmu-mir-7066
- mmu-mir-7068
- mmu-mir-719
